microRNA set: AMPK signaling pathway
Species: Rattus norvegicus
Database: miEAA, KEGG mature

microRNAs (29):
- rno-miR-1-3p
- rno-miR-103-3p
- rno-miR-107-3p
- rno-miR-122-5p
- rno-miR-132-3p
- rno-miR-133a-3p
- rno-miR-133b-3p
- rno-miR-138-5p
- rno-miR-139-5p
- rno-miR-140-5p
- rno-miR-145-5p
- rno-miR-16-5p
- rno-miR-181a-5p
- rno-miR-19b-3p
- rno-miR-200a-3p
- rno-miR-206-3p
- rno-miR-212-3p
- rno-miR-26b-5p
- rno-miR-27a-5p
- rno-miR-29a-3p
- rno-miR-30a-5p
- rno-miR-30c-1-3p
- rno-miR-320-3p
- rno-miR-322-5p
- rno-miR-34a-5p
- rno-miR-378a-3p
- rno-miR-384-5p
- rno-miR-93-5p
- rno-miR-9a-5p
